Organism: Homo sapiens
Source: miEAA, miRWalk GO mature

microRNAs (22):
hsa-miR-122-5p, hsa-miR-124-3p, hsa-miR-1245a, hsa-miR-125a-5p, hsa-miR-125b-5p, hsa-miR-128-3p, hsa-miR-146a-5p, hsa-miR-183-5p, hsa-miR-18a-5p, hsa-miR-192-5p, hsa-miR-215-5p, hsa-miR-221-3p, hsa-miR-26b-5p, hsa-miR-31-5p, hsa-miR-331-3p, hsa-miR-34a-5p, hsa-miR-375-3p, hsa-miR-484, hsa-miR-615-3p, hsa-miR-769-3p, hsa-miR-92a-3p, hsa-miR-93-5p

microRNA set: GO0010225 response to uv c
